# centronuclear myopathy 2

Organism: Danio rerio
Source: Alliance of Genome Resources disease annotations
Evidence codes: IEA electronic annotation; TAS traceable author statement

An autosomal recessive centronuclear myopathy that has material basis in homozygous or compound heterozygous mutation in BIN1 on 2q14.3.

Associated genes (3):
- amph (amphiphysin): implicated via orthology, IEA based on Amph (Dme)
- bin1b (bridging integrator 1b): implicated via orthology, IEA based on BIN1 (Hsa) | implicated, TAS PMID:24549043
- bin2b (bridging integrator 2b): implicated via orthology, IEA based on Amph (Dme)

Identifier: DOID:0111220
Synonyms: autosomal recessive centronuclear myopathy 2; BIN1-RELATED CONDITION; CNM2
Parent terms: is a autosomal recessive centronuclear myopathy; is a congenital structural myopathy
